Organism: Mus musculus
Source: TFLink, small-scale evidence

Targets (4):
- Meox1 (mesenchyme homeobox 1): inferred by curator [TRRUST]; PMID 29087512, 21245383
- Pcp4 (Purkinje cell protein 4): inferred by curator [TRRUST]; PMID 23671666, 29087512
- Runx2 (runt related transcription factor 2): inferred by curator [TRRUST]; PMID 29087512, 21324897
- Six2 (sine oculis-related homeobox 2): inferred by curator [TRRUST]; PMID 15634706, 29087512

Transcription factor: Hoxa2 (homeobox A2)
